PSMG3
Homo sapiens, Enrichr library BioPlex 2017

Set type: proteins that physically interact with the named protein or belong to its complex
Resource: http://bioplex.hms.harvard.edu/

Genes (30):
NDUFB5, PSMB3, PSMA1, SOST, FOXD4, RASL10B, CCDC69, PPM1E, CTSG, IL17RE, MRPS34, RPP21, A1CF, SPATA8, LINC02913, SIX2, ZNF843, PSMB9, CA10, DCDC2B, CIMAP3, RPS11, AMACR, ZMAT5, ZNF785,
APBB3, PSMB7, PSMG2, SIRT6, IGFBP6
